Organism: Homo sapiens
Source: Harmonizome dataset HMDB Metabolites of Enzymes
Set type: metabolite
Association: protein-metabolite associations by manual literature curation
Measurement: association by literature curation

Genes (57):
- ABCA7 (ATP binding cassette subfamily A member 7)
- ACER1 (alkaline ceramidase 1)
- ACER2 (alkaline ceramidase 2)
- ASAH1 (N-acylsphingosine amidohydrolase 1)
- ASAH2 (N-acylsphingosine amidohydrolase 2)
- ASAH2B (N-acylsphingosine amidohydrolase 2B)
- B3GALT5 (beta-1,3-galactosyltransferase 5)
- B3GNT5 (UDP-GlcNAc:betaGal beta-1,3-N-acetylglucosaminyltransferase 5)
- CD1A (CD1a molecule)
- CD1B (CD1b molecule)
- CD1C (CD1c molecule)
- CD1D (CD1d molecule)
- CD1E (CD1e molecule)
- CERS1 (ceramide synthase 1)
- CERS5 (ceramide synthase 5)
- CERT1 (ceramide transporter 1)
- CPTP (ceramide-1-phosphate transfer protein)
- ENPP7 (ectonucleotide pyrophosphatase/phosphodiesterase 7)
- GALC (galactosylceramidase)
- GBA1 (glucosylceramidase beta 1)
- GBA2 (glucosylceramidase beta 2)
- GBGT1 (globoside alpha-1,3-N-acetylgalactosaminyltransferase 1 (FORS blood group))
- GLTP (glycolipid transfer protein)
- GLTPD2 (glycolipid transfer protein domain containing 2)
- GM2A (ganglioside GM2 activator)
- GPAA1 (glycosylphosphatidylinositol anchor attachment 1)
- KLRB1 (killer cell lectin like receptor B1)
- LBP (lipopolysaccharide binding protein)
- NPC2 (NPC intracellular cholesterol transporter 2)
- PIGA (phosphatidylinositol glycan anchor biosynthesis class A)
- PIGB (phosphatidylinositol glycan anchor biosynthesis class B)
- PIGC (phosphatidylinositol glycan anchor biosynthesis class C)
- PIGF (phosphatidylinositol glycan anchor biosynthesis class F)
- PIGG (phosphatidylinositol glycan anchor biosynthesis class G (EMM blood group))
- PIGH (phosphatidylinositol glycan anchor biosynthesis class H)
- PIGK (phosphatidylinositol glycan anchor biosynthesis class K)
- PIGL (phosphatidylinositol glycan anchor biosynthesis class L)
- PIGM (phosphatidylinositol glycan anchor biosynthesis class M)
- PIGN (phosphatidylinositol glycan anchor biosynthesis class N)
- PIGO (phosphatidylinositol glycan anchor biosynthesis class O)
- PIGP (phosphatidylinositol glycan anchor biosynthesis class P)
- PIGQ (phosphatidylinositol glycan anchor biosynthesis class Q)
- PIGS (phosphatidylinositol glycan anchor biosynthesis class S)
- PIGT (phosphatidylinositol glycan anchor biosynthesis class T)
- PIGU (phosphatidylinositol glycan anchor biosynthesis class U)
- PIGV (phosphatidylinositol glycan anchor biosynthesis class V)
- PIGW (phosphatidylinositol glycan anchor biosynthesis class W)
- PIGX (phosphatidylinositol glycan anchor biosynthesis class X)
- PIGY (phosphatidylinositol glycan anchor biosynthesis class Y)
- PIGZ (phosphatidylinositol glycan anchor biosynthesis class Z (Gwada blood group))
- PLEKHA8 (pleckstrin homology domain containing A8)
- PLEKHA8P1 (pleckstrin homology domain containing A8 pseudogene 1)
- SMPD1 (sphingomyelin phosphodiesterase 1)
- SMPD2 (sphingomyelin phosphodiesterase 2)
- SMPD3 (sphingomyelin phosphodiesterase 3)
- SMPD4 (sphingomyelin phosphodiesterase 4)
- UGCG (UDP-glucose ceramide glucosyltransferase)

Gene list: Tetrahexosylceramide (d18:1/9Z-18:1)
Link: http://www.hmdb.ca/metabolites/HMDB04959
